meiotic gene conversion
Candidozyma auris, Gene Ontology annotations

The cell cycle process in which genetic information is transferred from one helix to another. It often occurs in association with general genetic recombination events, and is believed to be a straightforward consequence of the mechanisms of general recombination and DNA repair. For example, meiosis might yield three copies of the maternal version of an allele and only one copy of the paternal allele, indicating that one of the two copies of the paternal allele has been changed to a copy of the maternal allele.

Identifier: GO:0006311
Synonyms: gene conversion without reciprocal crossover
Parent terms: is a gene conversion; is a meiosis I cell cycle process
Aspect: biological process
Evidence codes: IEA electronic annotation

Genes annotated directly (1):
- B9J08_000488: acts upstream of or within, IEA
